positive regulation of ovarian follicle development
Canis lupus familiaris, Gene Ontology annotations

Any process that activates or increases the frequency, rate or extent of ovarian follicle development.

Identifier: GO:2000386
Parent terms: is a positive regulation of developmental process; is a regulation of ovarian follicle development
Regulates: positively regulates ovarian follicle development
Aspect: biological process
Evidence codes: IEA electronic annotation; IMP mutant phenotype

Genes annotated directly (1):
- ZP3 (zona pellucida glycoprotein 3): involved in, IMP PMID:12052239; IEA
